Organism: Homo sapiens
Source: Human Phenotype Ontology gene annotations

Genes with this phenotype in their diseases (31):
- APC2 (APC regulator of Wnt signaling pathway 2): Sotos syndrome (ORPHA:821, very rare)
- ATM (ATM serine/threonine kinase): ataxia telangiectasia (OMIM:208900, 1/2)
- BAX (BCL2 associated X, apoptosis regulator): leukemia, acute lymphocytic, susceptibility to, 1 (OMIM:613065)
- BCR (BCR activator of RhoGEF and GTPase): leukemia, acute lymphocytic, susceptibility to, 1 (OMIM:613065)
- BLM (BLM RecQ like helicase): Bloom syndrome (ORPHA:125, occasional)
- BUB1 (BUB1 mitotic checkpoint serine/threonine kinase): Mosaic variegated aneuploidy syndrome (ORPHA:1052, occasional)
- BUB1B (BUB1 mitotic checkpoint serine/threonine kinase B): Mosaic variegated aneuploidy syndrome (ORPHA:1052, occasional)
- BUB3 (BUB3 mitotic checkpoint protein): Mosaic variegated aneuploidy syndrome (ORPHA:1052, occasional)
- CDKN2A (cyclin dependent kinase inhibitor 2A): Li-Fraumeni syndrome (ORPHA:524, very rare)
- CEP57 (centrosomal protein 57): Mosaic variegated aneuploidy syndrome (ORPHA:1052, occasional)
- CHEK2 (checkpoint kinase 2): Li-Fraumeni syndrome (ORPHA:524, very rare)
- CLPB (ClpB family mitochondrial disaggregase): Autosomal dominant severe congenital neutropenia (ORPHA:486, occasional)
- ELANE (elastase, neutrophil expressed): Autosomal dominant severe congenital neutropenia (ORPHA:486, occasional)
- FLT3 (fms related receptor tyrosine kinase 3): leukemia, acute lymphocytic, susceptibility to, 1 (OMIM:613065)
- GFI1 (growth factor independent 1 transcriptional repressor): Autosomal dominant severe congenital neutropenia (ORPHA:486, occasional)
- GNB1 (G protein subunit beta 1): leukemia, acute lymphocytic, susceptibility to, 1 (OMIM:613065)
- HAX1 (HCLS1 associated protein X-1): Kostmann syndrome (OMIM:610738, 1/6)
- IKZF1 (IKAROS family zinc finger 1): pancytopenia due to IKZF1 mutations (OMIM:616873, 2/29)
- LIG4 (DNA ligase 4): DNA ligase IV deficiency (OMIM:606593, 1/1)
- LZTR1 (leucine zipper like post translational regulator 1): Noonan syndrome 2 (OMIM:605275, 3/20)
- MDM2 (MDM2 proto-oncogene): Li-Fraumeni syndrome (ORPHA:524, very rare)
- NBN (nibrin): leukemia, acute lymphocytic, susceptibility to, 1 (OMIM:613065)
- NSD1 (nuclear receptor binding SET domain protein 1): Sotos syndrome (ORPHA:821, very rare)
- NUP214 (nucleoporin 214): leukemia, acute lymphocytic, susceptibility to, 1 (OMIM:613065)
- PIGL (phosphatidylinositol glycan anchor biosynthesis class L): CHIME syndrome (OMIM:280000, 1/8)
- SRP19 (signal recognition particle 19): Autosomal dominant severe congenital neutropenia (ORPHA:486, occasional)
- TAL1 (TAL bHLH transcription factor 1, erythroid differentiation factor): leukemia, acute lymphocytic, susceptibility to, 1 (OMIM:613065)
- TAL2 (TAL bHLH transcription factor 2): leukemia, acute lymphocytic, susceptibility to, 1 (OMIM:613065)
- TCIRG1 (T cell immune regulator 1, ATPase H+ transporting V0 subunit a3): Autosomal dominant severe congenital neutropenia (ORPHA:486, occasional)
- TP53 (tumor protein p53): Li-Fraumeni syndrome (ORPHA:524, very rare)
- TRIP13 (thyroid hormone receptor interactor 13): Mosaic variegated aneuploidy syndrome (ORPHA:1052, occasional)

Further genes annotated to more specific terms (6):
ABL1, BRCA2, DUT, ETV6, MSH2, TCF3

Phenotype: Acute lymphoblastic leukemia
A form of acute leukemia characterized by excess lympoblasts.
Identifier: HP:0006721
Synonyms: Acute lymphatic leukaemia; Acute lymphatic leukemia; Acute lymphoblastic leukaemia; Acute lymphocytic leukaemia; Acute lymphocytic leukemia; Acute lymphoid leukaemia
Parent terms: is a Acute leukemia
Child terms with annotated genes: B Acute Lymphoblastic Leukemia (3); Ph-positive acute lymphoblastic leukemia (2); T-cell acute lymphoblastic leukemias (3)
